Relations of Homo sapiens PTMA in MSigDB transcription factor motif sets, through Pathway Commons

PTMA has its expression controlled by AHR; ALX1; ARNT; CUX1; E2F1; E2F4; E4F1; EBF2; EGR1; EGR2; EGR3; FOXN1; GTF3A; IRF1; KLF12; LEF1; MAX [PMID 1989881, 8196628, 12776177]; MAZ; MYC [PMID 1989881, 8196628, 12776177]; NF1; NRF1; PAX3; PCBP1; RB1; SOX9.
PTMA has its expression controlled by SP1; SREBF1; STAT6; TFAP2A; TFAP2C; TFDP1; TFDP2; TRAF4; YY1.